Organism: Homo sapiens
Source: miEAA, MNDR precursor

microRNAs (138):
hsa-mir-371a hsa-mir-218-2 hsa-mir-124-2 hsa-mir-7-2 hsa-mir-16-1 hsa-mir-515-2 hsa-mir-105-1 hsa-mir-548a-3 hsa-mir-516b-1 hsa-mir-509-2 hsa-mir-509-1 hsa-mir-92a-1 hsa-mir-1-2 hsa-mir-181a-2 hsa-mir-1302-6 hsa-mir-378d-2 hsa-mir-138-1 hsa-mir-129-2 hsa-mir-9-1 hsa-mir-941-1 hsa-mir-16-2 hsa-mir-181b-2 hsa-mir-196a-2 hsa-mir-509-3 hsa-mir-24-1
hsa-mir-664a hsa-mir-105-2 hsa-mir-103b-1 hsa-mir-516a-2 hsa-mir-29b-2 hsa-mir-378d-1 hsa-mir-103b-2 hsa-mir-199a-2 hsa-mir-329-2 hsa-mir-3179-1 hsa-mir-3130-2 hsa-mir-135a-2 hsa-mir-3179-3 hsa-mir-124-3 hsa-mir-519a-1 hsa-mir-199a-1 hsa-let-7a-1 hsa-mir-320c-1 hsa-mir-30c-1 hsa-mir-135a-1 hsa-mir-512-2 hsa-mir-376a-2 hsa-mir-320b-1 hsa-mir-550b-1 hsa-mir-3130-1
hsa-mir-24-2 hsa-mir-329-1 hsa-mir-1-1 hsa-mir-550a-1 hsa-mir-548d-2 hsa-mir-519a-2 hsa-mir-521-1 hsa-mir-196a-1 hsa-mir-320d-2 hsa-mir-1285-1 hsa-mir-9-3 hsa-mir-548a-1 hsa-mir-1285-2 hsa-mir-138-2 hsa-mir-941-3 hsa-mir-1302-4 hsa-mir-1233-2 hsa-mir-516a-1 hsa-mir-1972-1 hsa-mir-125b-2 hsa-mir-203a hsa-mir-153-1 hsa-mir-19b-2 hsa-mir-7-3 hsa-mir-550b-2
hsa-mir-1302-3 hsa-mir-518a-2 hsa-mir-133a-1 hsa-mir-450a-1 hsa-let-7a-2 hsa-mir-26a-1 hsa-mir-1302-1 hsa-mir-1184-1 hsa-mir-129-1 hsa-mir-515-1 hsa-mir-550a-2 hsa-mir-486-1 hsa-mir-125b-1 hsa-mir-548a-2 hsa-mir-451a hsa-mir-518a-1 hsa-mir-1302-7 hsa-let-7f-1 hsa-mir-320b-2 hsa-mir-101-2 hsa-mir-450a-2 hsa-mir-663a hsa-mir-512-1 hsa-mir-26a-2 hsa-mir-320c-2
hsa-let-7a-3 hsa-mir-181a-1 hsa-mir-526a-2 hsa-mir-3179-2 hsa-mir-550a-3 hsa-mir-124-1 hsa-mir-514a-2 hsa-mir-941-4 hsa-mir-513a-2 hsa-mir-1302-5 hsa-mir-1233-1 hsa-mir-514a-3 hsa-mir-128-1 hsa-mir-151a hsa-mir-516b-2 hsa-mir-526a-1 hsa-mir-514a-1 hsa-mir-376a-1 hsa-mir-19b-1 hsa-mir-101-1 hsa-mir-9-2 hsa-mir-128-2 hsa-mir-7-1 hsa-mir-1302-2 hsa-mir-153-2
hsa-mir-320d-1 hsa-mir-30c-2 hsa-mir-513a-1 hsa-mir-29b-1 hsa-mir-548d-1 hsa-mir-181b-1 hsa-let-7b hsa-mir-521-2 hsa-mir-1302-8 hsa-let-7f-2 hsa-mir-92a-2 hsa-mir-133a-2 hsa-mir-218-1

microRNA set: Carcinoma Endometrioid
